Gene list: MP:0002420 abnormal adaptive immunity
Species: Mus musculus
Database: Enrichr library MGI Mammalian Phenotype 2017
Set type: genes associated with a phenotype

Genes (13):
Aire, Bcl6, Cd40lg, Cr2, Dusp10, Ifng, Klhl6, Lgmn, Myd88, Nlrp10, Plcl2, Tff2, Tlr6
